Organism: Saccharomyces cerevisiae S288C
Source: Gene Ontology annotations
Aspect: cellular component
Evidence codes: IBA biological aspect of ancestor; IDA direct assay; IEA electronic annotation; IPI physical interaction

Genes annotated directly (17):
- SAS5 (Sas5p): part of, IBA
- SPT15 (TATA-binding protein): part of, IDA PMID:10788514; IPI PMID:12138208; IDA PMID:15448131
- TAF1 (histone acetyltransferase): part of, IDA PMID:10788514; IPI PMID:12138208; IDA PMID:15448131; IEA; 1 more
- TAF10 (Taf10p): part of, IDA PMID:10788514; IPI PMID:12138208; IDA PMID:15448131; IBA
- TAF11 (TATA-binding protein-associated factor TAF11): part of, IDA PMID:10788514; IPI PMID:12138208; IDA PMID:15448131; IEA; 1 more
- TAF12 (Taf12p): part of, IDA PMID:10788514; IPI PMID:12138208; IDA PMID:15448131; IEA; 1 more
- TAF13 (Taf13p): part of, IDA PMID:10788514; IPI PMID:12138208; IDA PMID:15448131; IBA; 1 more
- TAF14 (TATA-binding protein-associated factor TAF14): part of, IDA PMID:10788514; IPI PMID:12138208; IDA PMID:15448131; IBA
- TAF2: part of, IDA PMID:10788514; IPI PMID:12138208; IDA PMID:15448131; IEA; 1 more
- TAF3 (Taf3p): part of, IDA PMID:10788514; IPI PMID:12138208; IDA PMID:15448131
- TAF4 (Taf4p): part of, IDA PMID:10788514; IPI PMID:12138208; IDA PMID:15448131; IEA; 1 more
- TAF5 (chromatin modification protein): part of, IDA PMID:10788514; IPI PMID:12138208; IDA PMID:15448131; IBA
- TAF6 (TATA-binding protein-associated factor TAF6): part of, IDA PMID:10788514; IPI PMID:12138208; IDA PMID:15448131; IEA; 1 more
- TAF7 (TATA-binding protein-associated factor TAF7): part of, IDA PMID:10788514; IPI PMID:12138208; IDA PMID:15448131; IEA; 1 more
- TAF8 (Taf8p): part of, IDA PMID:10788514; IPI PMID:12138208; IDA PMID:15448131; IEA; 1 more
- TAF9 (chromatin modification protein): part of, IDA PMID:10788514; IPI PMID:12138208; IDA PMID:15448131; IBA
- TOA1: part of, IBA

GO term: transcription factor TFIID complex
A complex composed of TATA binding protein (TBP) and TBP associated factors (TAFs); the total mass is typically about 800 kDa. Most of the TAFs are conserved across species. In TATA-containing promoters for RNA polymerase II (Pol II), TFIID is believed to recognize at least two distinct elements, the TATA element and a downstream promoter element. TFIID is also involved in recognition of TATA-less Pol II promoters. Binding of TFIID to DNA is necessary but not sufficient for transcription initiation from most RNA polymerase II promoters.
Identifier: GO:0005669
Parent terms: is a RNA polymerase II transcription regulator complex; part of RNA polymerase II, holoenzyme
